# NFE2L3 human tf ARCHS4 coexpression

Organism: Homo sapiens
Source: Enrichr library ARCHS4 TFs Coexp
Set type: genes whose expression correlates most with the named gene across public RNA-seq samples
Resource: http://amp.pharm.mssm.edu/archs4

Genes (299):
AASS, ABHD12B, ACACA, ACP4, ADAMTS19, AEN, AGFG1, AHCTF1, AHCY, AK4, AMD1, ANAPC1, ANKRD18CP, ANLN, ANOS1, APELA, ARFGEF1, ARHGAP11A, ARID3B, ASXL2, B4GALT5, BEND4, BUB1, BUB1B, C13orf42,
C3orf52, CAD, CANX, CBS, CCT4, CCT6A, CD24, CDC25A, CDC6, CDCA5, CDCA7L, CDK12, CDYL, CEBPZ, CECR2, CHAF1A, CHEK1, CLDN6, CNMD, CNOT1, CREBZF, CRIPTO, CSE1L, CTNNAL1, CTNND1,
CYP2S1, DAZAP1, DDX18, DDX21, DEPDC1, DESI2, DHX15, DHX33, DIDO1, DNMBP, DNMT3B, DPPA4, DSCC1, DSG2, ECT2, EIF3A, EIF3B, EIF4B, EIF4G1, EPHA1, EPHA2, EPHB4, ERCC6L, ESRP1, ETF1,
ETV4, F11R, FLNB, FOSL1, FRAS1, FZD7, G3BP1, GALNT7, GATAD2A, GCN1, GFPT2, GGCX, GLDC, GPR176, GTF3C4, GULP1, HAS3, HASPIN, HEATR1, HELLS, HHLA1, HJURP, HMGA1, HNRNPA2B1, HNRNPAB,
HNRNPF, HNRNPL, HNRNPU, HSP90AB1, HSP90B1, HSPA9, HSPD1, HTR7, HYOU1, IARS1, ICE1, ICMT, IGF2BP1, IGF2BP3, INTS6, IPO5, IPO7, ITGA2, JADE1, JARID2, KDM1A, KIF23, KIFC1, KLHDC7A, KPNB1,
L1TD1, LARGE2, LARP1, LARS2, LIN28A, LMNB1, LMNB2, LOC102724560, LRBA, LRPPRC, LRRK1, MAN2A1, MARS2, MASTL, MCM3, MCM4, MCM6, MCMBP, MEPCE, MEX3C, MFGE8, MLEC, MSH2, MSH6, MTHFD1L,
MTHFD2, MYO19, N4BP3, NAA50, NACC1, NANOG, NCAPD2, NCAPD3, NCAPG2, NDC1, NFE2L3P1, NLGN4X, NLN, NPM1, NPM3, NSD1, NUFIP2, NUP153, NUP205, PABPC4, PAICS, PARP1, PAWR, PCDH1, PDCD11,
PDIA4, PDIA6, PHC1, PHC1P1, PIK3C2A, PLCB3, PMAIP1, PODXL, POLR3G, PPAT, PPM1B, PPP1CC, PRDM14, PRDX1, PRKCI, PRKDC, PRMT1, PRSS12, PSIP1, PSME4, PTBP1, PUS7, QSER1, RANBP2, RASL11B,
RBM12, RBM12B, RBPMS2, RCC2, RFWD3, RIF1, ROR1, RP11-480G7.2, RP11-520B13.8, RPL39L, RRAS2, RUMY4, SAE1, SALL4, SELENOI, SEMA6A, SENP3, SEPHS1, SERBP1, SFPQ, SFRP1, SFRP2, SINHCAF, SIX4, SKA3,
SLC16A1, SLC1A5, SLC29A1, SLC30A1, SLC38A2, SLC39A1, SLC7A3, SMARCC1, SMC4, SMG1, SNX5, SP3, SPAG5, SPINDOC, SPRY4, SPSB2, SRPK1, SRSF1, SRSF2, SUPT16H, SYNCRIP, TAF4B, TARS1, TCOF1, TEAD2,
TEAD4, TENT5B, TERF1, TGIF1, TICRR, TJP2, TKT, TM9SF3, TNPO1, TPM3P9, TPX2, TRA2B, TRIM28, TRIM71, TSR1, TXNDC5, UBE2Z, UBE3C, UBFD1, UBR5, UGP2, UNG, URB2, USO1, USP28,
USP44, USP9X, VASH2, VCL, VCP, VRTN, WAPL, WDHD1, WEE1, WWC2, XPO1, XPO5, XPOT, XRCC5, YAP1, YES1, ZDHHC20, ZFP42, ZIC5, ZNF207, ZNF217, ZNF398, ZNF649, ZSCAN10
